pituitary-dependent Cushing's disease
Mus musculus, Alliance of Genome Resources disease annotations

A disease of the PITUITARY GLAND characterized by the excess amount of ADRENOCORTICOTROPIC HORMONE secreted. This leads to hypersecretion of cortisol (HYDROCORTISONE) by the ADRENAL GLANDS resulting in CUSHING SYNDROME.

Identifier: DOID:3946
Synonyms: Cushing disease; inappropriate ACTH secretion syndrome; Inappropriate Adrenocorticotropic Hormone Secretion; overproduction of ACTH; Pituitary ACTH Hypersecretion; Pituitary Cushing Disease
Parent terms: is a hyperpituitarism
Evidence codes: TAS traceable author statement

Associated genes (1):
- Scg5 (secretogranin V): implicated, TAS (Scg5<tm1Led>) PMID:12021197
